# COBIMETINIB

Organism: Homo sapiens
Source: DGIdb

Targets (16):
- RAF1 (Raf-1 proto-oncogene, serine/threonine kinase): CIViC, OncoKB
- MAP2K1 (mitogen-activated protein kinase kinase 1): inhibitor, modulator; CancerCommons, ChEMBL, ClearityFoundationClinicalTrial, GuideToPharmacology, JAX-CKB, MyCancerGenome, MyCancerGenomeClinicalTrial, OncoKB, TALC, TdgClinicalTrial
- CBL (Cbl proto-oncogene): JAX-CKB
- MAP2K2 (mitogen-activated protein kinase kinase 2): inhibitor, modulator; ChEMBL, ClearityFoundationClinicalTrial, GuideToPharmacology, MyCancerGenome, MyCancerGenomeClinicalTrial, OncoKB
- MAP2K7 (mitogen-activated protein kinase kinase 7): inhibitor, modulator; GuideToPharmacology, MyCancerGenomeClinicalTrial
- MAP2K3 (mitogen-activated protein kinase kinase 3): inhibitor; MyCancerGenomeClinicalTrial
- MAP2K5 (mitogen-activated protein kinase kinase 5): inhibitor; MyCancerGenomeClinicalTrial
- MAP2K6 (mitogen-activated protein kinase kinase 6): inhibitor; MyCancerGenomeClinicalTrial
- BRAF (B-Raf proto-oncogene, serine/threonine kinase): CGI, CIViC, ClearityFoundationBiomarkers, FDA, JAX-CKB, OncoKB, PharmGKB
- NRAS (NRAS proto-oncogene, GTPase): JAX-CKB, OncoKB
- CDKN2A (cyclin dependent kinase inhibitor 2A): JAX-CKB
- NF1 (neurofibromin 1): ClearityFoundationBiomarkers, OncoKB
- KRAS (KRas proto-oncogene, GTPase): ClearityFoundationBiomarkers, OncoKB
- PIK3CA (phosphatidylinositol-4,5-bisphosphate 3-kinase catalytic subunit alpha): JAX-CKB
- ARAF (A-Raf proto-oncogene, serine/threonine kinase): CIViC, OncoKB
- MAP2K4 (mitogen-activated protein kinase kinase 4): inhibitor; MyCancerGenomeClinicalTrial
